# acromesomelic dysplasia, Maroteaux type

Organism: Caenorhabditis elegans
Source: Alliance of Genome Resources disease annotations
Evidence codes: IEA electronic annotation

An acromesomelic dysplasia that has material basis in homozygous or compound heterozygous mutation in the NPR2 gene, which encodes natriuretic peptide receptor B, on chromosome 9p13.

Associated genes (1):
- gcy-28 (Receptor-type guanylate cyclase gcy-28): implicated via orthology, IEA based on NPR2 (Hsa), Npr2 (Mmu)

Identifier: DOID:0080050
Synonyms: acromesomelic dwarfism Maroteux type; acromesomelic dysplasia 1; acromesomelic dysplasia 1, Maroteaux type; AMD1; AMDM; St. Helena dysplasia
Parent terms: is a autosomal recessive disease; is a spinal disease; is a acromesomelic dysplasia
